# HOPS complex

Organism: Danio rerio
Source: Gene Ontology annotations
Aspect: cellular component
Evidence codes: IBA biological aspect of ancestor

A multimeric protein complex that associates with the vacuolar membrane, late endosomal (multivesicular body) and lysosomal membranes. HOPS is a tethering complex involved in vesicle fusion.

Genes annotated directly (2):
- vps41 (VPS41 subunit of HOPS complex): part of, IBA
- vps18 (VPS18 core subunit of CORVET and HOPS complexes): part of, IBA

Further genes annotated to more specific terms (1):
- vps39 (VPS39 subunit of HOPS complex)

Identifier: GO:0030897
Parent terms: is a membrane protein complex; is a vesicle tethering complex
Child terms with annotated genes: vacuolar HOPS complex (1)
